mushroom body dorsal paired medial cell
Drosophila melanogaster, Alliance of Genome Resources curated wild-type expression

A serotonergic (Lee et al., 2011) and GABAergic (Haynes et al., 2015) mushroom body intrinsic neuron of the adult whose large cell body (~12um) is located in the dorsal posterior medial area of the brain, ventromedial to the calyx (Waddell et al., 2000; Tanaka et al., 2008). There is one of these cells per hemisphere and it innervates the entire ipsilateral mushroom body lobe system and distal pedunculus (Tanaka et al., 2008; Li et al., 2020). Its cell body fiber bifurcates in the superior neuropils, with one branch entering the tip of the gamma lobe and the other branching to enter at the base of the alpha lobe/lateral gamma lobe and the tip of the alpha' lobe (Waddell et al., 2000; Tanaka et al., 2008). It is synapsed to and by Kenyon cells throughout the mushroom body lobes and also has outputs to dopaminergic mushroom body input neurons (DANs) and mushroom body output neurons (MBONs) (Takemura et al., 2017; Li et al., 2020). This neuron is also electrically connected to the mushroom body anterior paired lateral cell (Wu et al., 2011). It is involved in sleep and memory consolidation (Haynes et al., 2015). It is a secondary neuron (Truman et al., 2023) that develops from the DM3 neuroblast (Ito et al., 2013).

Identifier: FBbt:00005780
Synonyms: dorsal paired medial cell; DPM; MB-DPM
Parent terms: is a mushroom body intrinsic neuron; is a secondary neuron; is a adult serotonergic neuron; is a adult DM3 lineage neuron; is a adult interneuron; is a adult GABAergic neuron; part of adult brain

Genes expressed here (6):
- 5-HT1A (5-hydroxytryptamine (serotonin) receptor 1A): (adult stage, immunohistochemistry) PMID:21808003
- amn (amnesiac): (adult stage, in situ reporter) PMID:37782557; (adult stage, in situ reporter) PMID:21530258; 9 more
- Ddc (Dopa decarboxylase): (adult stage, immunohistochemistry) PMID:21808003
- Delta (delta): (adult stage, in situ reporter); (adult stage, in situ reporter) PMID:18395827
- Gad1 (Glutamic acid decarboxylase 1): (adult stage, in situ reporter) PMID:22323813
- Hn (Henna): (adult stage, in situ reporter) PMID:22323813
